# RNA polymerase II general transcription initiation factor binding

Organism: Rattus norvegicus
Source: Gene Ontology annotations
Aspect: molecular function
Evidence codes: IEA electronic annotation; ISO sequence orthology

Binding to a basal RNA polymerase II transcription factor, any of the factors involved in formation of the preinitiation complex (PIC) by RNA polymerase II and defined as a basal or general transcription factor.

Genes annotated directly (2):
- Gtf2f1 (general transcription factor IIF subunit 1): enables, IEA; ISO
- Drap1 (Dr1 associated protein 1): enables, IEA; ISO

Genes annotated directly: enables, ISO (5):
Gtf2a1 Tbp Gtf2a2 Ar Taf1

Further genes annotated to more specific terms (19):
Ahr, Crebbp, Ctdp1, Edf1, Ercc1, Ercc4, Esr1, Fbl, Foxf2, Gtf2e2, Hnrnpu, Nolc1, Nop58, Ruvbl1, Ruvbl2, Taf7, Tcf4, Tp53, Znhit6

Identifier: GO:0001091
Synonyms: RNA polymerase II basal transcription factor binding
Parent terms: is a RNA polymerase II complex binding; is a general transcription initiation factor binding
Child terms with annotated genes: TFIIB-class transcription factor binding (6); TFIID-class transcription factor complex binding (10); TFIIF-class transcription factor complex binding (2); TFIIH-class transcription factor complex binding (3)
